GO0001956 positive regulation of neurotransmitter secretion
Mus musculus, miEAA, miRWalk GO mature

microRNAs (1):
- mmu-miR-758-3p
